Organism: Drosophila melanogaster
Source: GTRD 18.06
Method: at least one ChIP-seq meta-cluster of the factor in the promoter, -1000 to +100 bp from the transcription start site

Bound genes (1089):
CG9471, gukh, alc, CG17260, DCTN1-p150, Ir60e, Cdk4, CG42808, D19B, Gnpat, CG18428, Regnase-1, CG10804, Pomp, Vha68-1, lncRNA:CR44895, app, Sarm, CG3040, CG32075, CG32767, Ndfip, yin, pre-mod(mdg4)-U, tai,
CG1236, CG12643, Cyt-c1L, CNPYb, Vps52, Trmt6, IntS4, lncRNA:CR45168, eIF4EHP, Dh31-R, CG5953, CG4049, muskelin, blw, SLIRP2, Gk1, sotv, Unc50, CG6550, eIF5B, APP-BP1, mAcon1, uno, CG32196, Fhos,
asRNA:CR44960, CG5611, RabGGTa, CG10338, stet, SerRS, mxc, pins, Vlet, CG5885, Ubc6, mir-iab-8, CG1888, Nubp2, CG7208, CG7394, hid, CG11839, Mob2, CG31550, Rpp20, aph-1, lncRNA:CR43144, OtopLa, CG1142,
Tob, CG42353, CG34117, Cht11, bark, Act5C, CG31789, snoRNA:Psi28S-1232, Mnat9, trh, par-6, goe, CG43293, CG42374, Dad1, CG42394, ms(3)K81, Tmem63, AsnRS, caly, tsu, Hpf1, Hap40, chif, dnc,
tty, RpL23A, RPA1, Dyro, CG2017, Nepl19, CG8043, lncRNA:CR34335, cm, mei-41, bbx, CG5254, gammaTub23C, E(z), CG10479, CG10747, RpL28, betaggt-I, tum, Ino80, alphaCOP, eIF1, Atpalpha, Hem, CG8490,
CG12194, tacc, Ac13E, Sdb, Unr, Aef1, HP1b, CSN5, CAH3, CG7737, CG46311, CG17896, snoRNA:Psi28S-2562, FBgn0037010, nrv1, eEF1alpha1, Obp99b, CG1628, Dsp1, mtd, CG1275, beta'COP, RpL27A, CG10802, CG44286,
mir-282, Gcn5, RhoGAP19D, htk, CG7379, CG10077, Duox, rush, lama, CG13921, Rdh1, asRNA:CR44429, temp, CG42837, CG43901, CG7806, CG44000, CG6204, CG12118, scaRNA:MeU5-C46, CG13671, Ufc1, p38a, brm, CG11309,
lncRNA:CR33218, Cds, Dhps, sloth2, lncRNA:CR44365, Dus2, RpLP0, CG13501, garz, Vml, Gp93, Bem46, RpL22, snoRNA:Me18S-G1358a, CG3437, CG12909, Fibp, ATPsynE, rdgA, lute, bbg, Atet, Elys, mgr, sol,
Taf2, Btk, Moe, CG31021, rdog, sm, CG1840, ND-MNLL, Atg13, RpL17, Chchd2, Kah, Su(var)2-HP2, wkd, CG2004, CG33995, Sbat, Ranbp21, Tsp42Eg, CG42260, Inx7, tamo, FBgn0264816, Hexo2, CG33116,
ben, pre-mod(mdg4)-AE, lin-52, CG10602, CG17646, Ac78C, loj, RecQ5, Mur2B, CG42542, IntS6, Hsp27, CG15011, asRNA:CR44031, sloth1, E(spl)mdelta-HLH, BI-1, Glyp, CG32243, snoRNA:Irbp-a, CG10694, Wdr37, CG3961, lncRNA:CR45906, Ucp4A,
mus301, Myo95E, Alg3, snoRNA:Or-CD11b, RpL23, CG14860, CG10738, Sec61beta, CG9921, CG18476, RpS23, Rpn5, pont, cag, row, Uba2, Mppe, CG1965, sti, SCOT, mfrn, lncRNA:CR43399, Timp, CG11964, IFT46,
Vinc, CG12942, KdelR, Ykt6, CG7330, Grp170, mir-9380, Gprk2, FBgn0265191, ITP, Atat, InR, sgll, CG5515, EndoG, eIF2Bbeta, CG8249, CG42327, CG1907, tral, brwl, trem, CG32022, SrpRbeta, gw,
nebu, Dph2, tst, mrt, CG3071, CG1602, CG13876, Try29F, CG12935, RpL36, PIG-F, Ldh, TP53INP, snoRNA:Psi28S-3327a, Arl5, RnrS, CG13896, Lmpt, Mapmodulin, Afti, Nuak, Irbp18, pico, snoRNA:Me28S-A982a, CG1161,
snoRNA:Me18S-C1831, PAN3, Usp12-46, lncRNA:CR44966, RapGAP1, CBP, Rgl, snoRNA:Psi18S-1347a, Drp1, Tcs5, CR15345, CG13339, CG2930, Faf2, Pih1D1, Dtwd2, Aptx, Moca-cyp, Tpst, Elp4, 14-3-3zeta, Spred, sds22, Pdk1, Chd1,
CG13919, CG13185, mts, lncRNA:CR43716, CG5757, TBC1d7, CG14434, sofe, idc, r2d2, CG13531, Mgstl, CG18809, Xe7, ph-p, Vps15, mrj, CG4709, Sirt6, Tbcd, CG6962, P5CDh1, pasi1, swa, CG3253,
Sqor, lolal, CG31174, Phyhd1, slv, CG33514, Sox102F, osp, CG11247, Mad, Adck1, RabGGTb, cindr, Helz, Nopp140, CG1607, lncRNA:CR46036, SNF4Agamma, Shc, CG13018, Kmn2, Mkk4, CG13390, CG10147, CG2246,
CG5776, Ns2, betaTub56D, RpS28b, mbl, CG31875, snoRNA:Or-CD11a, lncRNA:CR45400, meigo, TH1, TfIIA-L, rdgC, lncRNA:CR43287, CG17328, Karl, RpS20, Rb97D, ND-42, sky, Fbw5, Eno, Cip4, CG2100, RpS15, Mal-A5,
TRAM, RanGAP, Dys, tRNA:His-GTG-1-2, for, Tmx3, CG15019, ND-ASHI, lncRNA:CR44339, CG45089, CG10467, cnc, MYPT-75D, CG8188, mRpS23, CG17574, CG4496, CG10555, Cnep1r2, Pop2, FBgn0037636, Boot, CG14757, asRNA:CR42254, CG10098,
CG5065, CG34417, snoRNA:Psi28S-2444, MTA1-like, NK7.1, mir-308, CG2258, rumi, Pis, CG44838, moody, MESR3, lncRNA:CR44222, lncRNA:CR45541, RpLP0-like, Sec20, CG42524, CG1407, CG33303, barc, Hacl, CG14968, Samuel, SMC6, SkpA,
asRNA:CR45928, Mybbp1A, Kpc1, CG12129, CG7484, snoRNA:Or-aca5, Ssl1, FBgn0259705, Gs2, CG11089, Dic1, POSH, CG17982, Nup160, Hsc70-3, Fer2LCH, Eip75B, FBgn0028336, asRNA:CR44512, CG9338, FBgn0259704, CG3434, mys, Gorab, CG18622,
Dysb, dpr19, Mcm2, FBgn0032361, Atf3, Vha16-5, CG42240, CG32115, l(2)gd1, larp, sea, ZnT63C, Mec2, Syx1A, SoYb, wdb, SmB, CG14965, CG3104, RIOK1, pre-mod(mdg4)-AB, CG5131, CG3919, CG31808, RpL24,
Hsc70-5, CG13585, Aven, e(r), CG31431, spict, Sec22, CG2540, imd, 14-3-3epsilon, IleRS, CG11857, MICU3, lncRNA:CR31840, RluA-1, CG13933, Irbp, mRpL20, snRNP-U1-C, Polr3H, CG9743, NaCP60E, gammaCOP, Ogg1, pod1,
l(3)L1231, CG2747, Pex16, CG8079, CG1635, M1BP, bgcn, lncRNA:CR45645, Daao1, Pex11c, BEAF-32, CG8420, CG8531, CG9184, Hsp83, CG1354, CG4593, CG11723, CROT, CG7744, CG31145, CG4297, Dp1, Mettl5, CG31886,
lncRNA:CR45650, Hs3st-A, pbl, Zaf1, CG32982, CG6928, unc-5, asRNA:CR44169, HmgZ, CG32137, CG33465, Top1, CG11151, ASPP, bib, MRP, CG4042, AsnS, asRNA:CR11538, Rme-8, bcd, pds5, tank, coro, shv,
CG31381, pre-mod(mdg4)-E, Rsbp15, CG31368, tRNA:Gln-TTG-2-1, CG5292, CG12096, CG17778, Arl1, CG15747, Pex14, MFS10, CG6833, CG2993, CG9302, pre-mod(mdg4)-V, fws, p115, CG3163, rdx, Brf, RpS4, lncRNA:flam, DhpD, Syx4,
Df31, CG8833, CG11357, lncRNA:CR43626, CG43658, CG45101, Chro, CG43736, CG3698, SpdS, CG31650, hfw, nxf4, Ppt1, Hat1, Tango2, CG1792, pre-mod(mdg4)-Y, Atg17, fs(1)h, Rtel1, Nrx-1, asRNA:CR45264, SLC5A11, CG14853,
sls, Prx6a, lncRNA:CR44619, mdy, RpL37-1, CG9147, Cchl, CG15387, Tsp5D, SNRPG, LpR2, Sptz, Vha100-2, PolD2, PIG-L, Tina-1, CG3744, l(3)72Dn, LRP1, gish, eEF2, Atg2, GlcT, Calr, Dpit47,
dsd, Daxx, CG10383, CG12877, ver, dgrn, lncRNA:CR45668, Larp7, cuff, UbcE2M, Smyd3, Sec61alpha, SLIRP1, CG17294, sut1, CG8389, Src64B, Elp5, CG8034, skd, Lpin, FBgn0036999, CngA, bves, alien,
heix, RpL41, snoRNA:Psi18S-1295, Bulli, COX6B, CG9399, lncRNA:CR44209, Arp5, sw, Pyroxd1, CG42747, JMJD7, CG8202, Exn, Csl4, lncRNA:CR44723, SsRbeta, CG45064, Cbs, chas, CG7810, Poxm, Zfrp8, fliI, snoRNA:Or-CD11c,
CG15771, PGRP-LB, RpS10b, CG43346, chn, hdm, CG7156, CG2698, Fer1HCH, RpL11, asRNA:CR45804, Sesn, CG15237, AMPdeam, Mer, CG7220, Mef2, LSm1, pll, MED15, CG4497, CG2921, amon, lace, Cyt-b5,
FBgn0265180, CG4558, egl, anox, CG8419, org-1, Mtap, CG30411, sau, CG6511, Gfat2, CG5112, Smg5, CG10165, CG5500, CG8306, Hrd3, prage, corolla, scat, Stt3A, Pgm1, dlp, crq, Msr-110,
DCTN6-p27, Polr2J, TBC1D23, CG4199, out, Reg-5, CG1640, cu, CG10413, lncRNA:CR45693, Pgm2a, CG4598, CG3788, Elp6, Dp, Grip71, RNaseZ, spidey, RpL32, Ugalt, Argk1, Sox14, wrd, CG3552, FBgn0259700,
Hmt4-20, Drat, CHMP2B, bic, stwl, U2af50, pre-mod(mdg4)-AD, msi, mars, tutl, lncRNA:CR43963, CG2924, Uhg4, RpS15Aa, Rtca, wda, CG9948, Reck, lncRNA:CR44149, asRNA:CR43257, tRNA:Val-TAC-1-1, PIG-G, CG18661, CG3625, CG13384,
Rrp40, AANATL7, CG42232, CG45065, sff, fray, asRNA:CR45827, lncRNA:CR46119, Fbxl4, SCCRO3, CG1309, psidin, lncRNA:CR42794, Pax, Pal1, papi, peng, CG43295, CG4707, PhKgamma, CG1105, CG17129, Cox17, Rrp1, CG33170,
lncRNA:CR43130, CG9662, CG9981, CG5098, CG12093, RpS5a, CG7246, CG33932, Uba3, RhoGAP16F, CG5335, Ptpmeg2, Snx21, Xpd, CG17271, sbb, Ptpa, CG13631, Hs2st, CG4829, pre-mod(mdg4)-X, CG7099, armi, RpS21, smg,
CG44001, spri, SamDC, Hnf4, CG43345, Pdss2, CG4911, Rab5, tth, CG3902, CAP, Acsf2, CG5180, CG34231, Fsn, Tim17b1, CG17726, Mtl, pre-mod(mdg4)-C, CG1943, p24-1, cpo, CG1827, Cnx99A, RpL27,
tRNA:His-GTG-1-3, SAK, GILT2, gce, Lamtor3, CG6966, sbm, CG7694, magu, HSPC300, rdgB, scaRNA:MeU1b-A234, mthl1, CG2519, ReepA, CG18549, lncRNA:CR45888, Icmt, IntS9, Stt3B, DEF8, CG13689, CG32100, WASp, CG3609,
Bap60, ph-d, Ent2, Lon, Mettl14, mthl5, mTor, CG3032, CG42360, CG14711, Atg8a, Cdk12, CG4927, Fem-1, sp3, Pdrg1, elav, lncRNA:CR32660, bowl, CG3740, sgg, Gapdh2, psq, Sur-8, l(1)G0320,
Sk2, stumps, Ndf, bif, PlexA, Cht7, jigr1, CG12299, Rack1, Reph, Fic, scny, Snx27, FucTB, spoon, CG1227, CG15141, mRpS6, pdgy, DPCoAC, asRNA:CR45908, ttv, PNPase, CG17075, lncRNA:CR44651,
CG11755, CG18128, CG15390, P58IPK, dpr14, shep, Tak1, CG8788, Pino, mRpL24, l(3)psg2, CG4586, nord, Reps, Rtnl1, CG10237, Deaf1, Sans, tzn, deltaCOP, CalpB, CG34056, Setd3, GCS2beta, CG13126,
Lectin-galC1, CG33792, fl(2)d, Coq7, CG8841, Polr2B, CG7627, lncRNA:CR31044, CG7148, Fkbp14, CG14100, pigs, ND-24, Herp, CG4942, rgn, tun, mtSSB, Polr2H, CG33169, Setx, Lipt1, HP4, Rnp4F, CG7639,
CG5910, CG1785, lncRNA:CR44366, CenG1A, CG42671, Cpsf6, CG1812, Atg18a, CG13016, CG8209, Ing5, sqh, snoRNA:Me28S-G3255a, CG7943, Best1, mRpL41, Nepl20, CG7632, CG3009, CG9586, chb, CG43102, eIF6, GstE13, snoRNA:Psi28S-2949,
CG6178, dpr20, CG42361, dlg1, Krn, Tusp, ACOX1, C1GalTA, CG8142, gro, CG2186, CaBP1, RpL35, ERR, CG6345, CG6415, 140up, lncRNA:CR44503, RpL26, CG4860, Golgin245, Rab18, conv, wgn, Mnt,
Max, ninaG, zf30C, CG7029, regucalcin, E23, pre-mod(mdg4)-W, SuUR, PTPMT1, CG5001, Alh, CG7130, CG10958, PIG-Q

Factor: Dnaaf6 (Dynein axonemal assembly factor 6)
